ARAP1-AS2 (Homo sapiens): relations recorded in curated interaction databases

ARAP1-AS2 interacts with TRIM25 (BioGRID) [PMID 29117863].